Organism: Canis lupus familiaris
Source: miRDB v6.0
Method: targets predicted by MirTarget, scored from 50 to 100; a score above 80 is most likely real

Predicted targets, score 80 to 90 (32):
ARHGAP12, ARHGAP26, ARRDC3, COG4, CTNNB1, CYB561, EIF4E, FAM114A2, FKBP3, GPR158, H2AC5, HIPK3, KPNA4, LAMP2, LMBR1, MBNL2, MLIP, RAP2C, RBBP5, RBM7, SEMA6D, SMG9, SMPD3, SNRNP25, STEAP2,
TMEM97, USP25, ZC3H12C, ZNF140, ZNF143, ZNF185, ZNF354A

Predicted targets, score 90 to 100 (10):
ZNF827, ZFAND5, SBSPON, APBB2, CAMTA1, IRF2, LOC106557522, CBLN2, PACRG, LOC102157069

Transcript models since retired from RefSeq, score 80 or more (60):
XM_003431985, XM_003435479, XM_005618603, XM_005618958, XM_005619809, XM_005619810, XM_005619811, XM_005629998, XM_005630715, XM_005630716, XM_005631991, XM_005633074, XM_005633661, XM_005634157, XM_005636051, XM_005637071, XM_005638044, XM_005638069, XM_005638070, XM_005638071, XM_005638382, XM_005639649, XM_005641191, XM_005641261, XM_005641262,
XM_005641264, XM_005641817, XM_005641969, XM_005641974, XM_014106479, XM_014106480, XM_014107650, XM_014107786, XM_014108094, XM_014108673, XM_014110433, XM_014110679, XM_014111570, XM_014111571, XM_014111572, XM_014111626, XM_014111915, XM_014112629, XM_014113891, XM_014113893, XM_014113895, XM_014116398, XM_014116775, XM_014119521, XM_014120588,
XM_014121060, XM_014121521, XM_014122811, XM_535985, XM_538164, XM_844427, XM_844487, XM_845525, XM_848443, XM_856844

microRNA: cfa-miR-8875
